Organism: Homo sapiens
Source: miEAA, SM2miR mature

microRNAs (3):
hsa-miR-124-3p, hsa-miR-18a-5p, hsa-miR-27b-3p

microRNA set: 5-methoxy-N,N-dimethyltryptamine (5-MeO-DMT)
